negative regulation of macrophage inflammatory protein 1 alpha production
Rattus norvegicus, Gene Ontology annotations

Any process that stops, prevents, or reduces the frequency, rate, or extent of production of macrophage inflammatory protein 1 alpha.

Identifier: GO:0071641
Synonyms: negative regulation of CCL3 production; negative regulation of chemokine (C-C motif) ligand 3 production; negative regulation of MIP-1a production
Parent terms: is a negative regulation of chemokine production; is a regulation of macrophage inflammatory protein 1 alpha production
Regulates: negatively regulates macrophage inflammatory protein-1 alpha production
Aspect: biological process
Evidence codes: ISO sequence orthology

Genes annotated directly (3):
- Mefv (MEFV innate immunity regulator, pyrin): involved in, ISO
- Arg2 (arginase 2): involved in, ISO
- Sirpa (signal-regulatory protein alpha): involved in, ISO
